ZNF567 (zinc finger protein 567)
Homo sapiens, ChEA3 tissue library, retina

Content: genes co-expressed with the factor in samples of this tissue

Co-expressed genes (300):
ZNF234, ZNF529, ZNF813, ZNF419, ZNF461, ZNF100, ZNF431, ZNF570, ZNF826P, DZANK1, ZNF430, ZNF530, TMEM170A, ZNF8, ZNF714, ZNF587, ZNF708, ZNF382, ZNF224, ZNF607, ZNF546, ZFP30, C17orf75, LINC02210, ZNF284,
ZNF28, ZNF558, PTPN2, ZNF83, FAM227A, ZNF527, ICE2, ZNF226, C21orf91, ZNF20, METTL16, ZNF566, TUBD1, ZNF614, GDPD1, ZNF766, ZNF334, ZNF230, ZNF225, RP11-160C18.2, ZNF155, GOSR1, ZNF793, ZNF343, ZNF85,
GSDMB, ZNF674, ZNF426, ZNF260, ZNF649, HMGN5, C5orf22, ZNF726, KRABD5, ZNF223, CRYZL1, ZNF90, ZNF840P, SYNRG, CARD8, ZNF548, ZNF286B, ZNF765, ZNF93, CRLF3, ZNF43, ZNF486, ZNF320, ARPIN, ZNF70,
ZNF160, MIS12, FAM217B, PIK3C3, RPP14, FSD2, ZNF814, ZNF492, MTND2P40, TTLL9, ZCCHC8, GTF2H2, SETD4, UTP6, ZNF613, PTGES3L, CTD-2554C21.2, FBXL20, ZNF347, ZNF329, ZNF585A, MITD1, ZNF799, ZNF699, QTRT2,
NDUFAF5, ZNF383, ZNF663P, CEP95, S100PBP, GABRQ, ZNF790, DDX18, RP11-437B10.1, AP000347.2, ZFP14, ZNF850, ZNF439, CTD-2542C24.2, DDX52, WDR73, ARL10, ANKDD1A, ZNF182, ZNF493, ZNF846, GOLGA8J, ZNF626, ZNF565, KATNBL1,
CEP43, LY6G5B, HAUS2, ZNF253, STXBP4, ZNF682, ZNF180, SOCS7, ZNF433, YIPF6, ZNF549, CRIPAK, GPALPP1, ZNF610, ZNF542P, TM2D3, ZNF264, CEP89, NUDT21, DPY19L3, ZNF266, ZNF397, NPHS1, PAXIP1, ZNF283,
TMEM231, ZNF490, UBA2, ZNF562, LLNLF-187D8.1, ZNF45, ZNF221, SETD6, CNEP1R1, ZNF551, RSPRY1, ZNF146, GATAD1, HACD3, SEPTIN7P2, INTS6L, ZNF583, USP41P, RPS6KB1, ZNF599, ZC3H8, ZNF568, RPAIN, SPRY3, MYSM1,
MTND5P1, ZNF507, NIFK, DUSP18, FAR2P1, HDIP1, ZNF780A, SLC1A6, ARMCX4, USP33, SIRAL2, ZNF391, ZNF675, IPO5P1, CHRNA7, ZNF227, KRABD4, RP11-643G16.4, ZNF136, ZNF778, ADAT2, L3MBTL1, ZMYM6, ZNF555, ZNF285,
CEP76, IRGQ, ZNF23, LRRC28, RPL23AP82, RNF115, ERI1, ZNF7, NBPF1, FAR2P4, PAXBP1, NCBP3, MTCO3P43, PAK1, IFT20, PEX26, AC024560.3, RBM39, ZNF573, ZNF442, SLC25A40, ZNF491, ZNF550, GRK3, ZNF101,
CH17-258A22.4, RFX2, ABHD18, ALG13, TAF1, GGNBP2, ZNF112, ZNF235, HEMK1, ZNF776, ZBTB8A, GFOD2, HERC2P4, ZNF605, ZNF506, CMC2, PPM1D, ATP6V0A2, RUFY2, SMAD4, ZNF891, ZNF738, ZNF233, PPHLN1, ZNF724,
B3GNT5, LRCH3, ELP2, CCDC144NL, TIMM50, OCM, LINS1, ZNF443, ZNF677, TSEN15, ZNF350, SPDYE16, ZNF114, PDE10A, THUMPD1, ZNF66, ZSCAN5A, TMEM68, ZNF785, TCEANC2, ZNF321P, TUBGCP4, DTWD1, SDR9C7, ZNF154,
RP11-6L6.2, PLCXD1, HEMK2, SEPTIN14, DNAL1, ZNF781, TPM3P9, PKNOX1, BMS1P9, TERF1, KCTD19, GTF2IP12, CDIN1, ZNF559, SNIP1, ARIH1, ZNF429, EFHC1, ZSCAN30, ZNF69, RNF138, MTND3P10, GK5, ZCCHC18, MEP1B
